Organism: Mus musculus
Source: Alliance of Genome Resources disease annotations
Evidence codes: IEA electronic annotation; TAS traceable author statement

Associated genes (1):
- Fhl1 (four and a half LIM domains 1): implicated, TAS (Fhl1<tm1.1Mihi>) PMID:25274776 | implicated via orthology, IEA based on FHL1 (Hsa)

Further genes annotated to more specific terms (10):
Myh2, Myh8, Myh1, Myh7b, Myh3, Myh7, Myh15, Myh4, Myh13, Myh6

Disease: scapuloperoneal myopathy
A muscular dystrophy which begins at the lower legs and affects the shoulder region earlier and more severely than distal arm.
Identifier: DOID:0060253
Parent terms: is a Emery-Dreifuss muscular dystrophy
Child terms with annotated genes: autosomal dominant hyaline body myopathy (10)
